Organism: Mus musculus
Source: miEAA, NPInter mature

microRNAs (1):
mmu-miR-670-3p

microRNA set: Mycbpap
